Pyruvate dehydrogenase kinase 2 (PDHK2)
Therapeutic Target Database, literature-reported target

Gene: PDK2
Synonyms: PDKII; PDK2; PDH kinase 2; [Pyruvate dehydrogenase [lipoamide]] kinase isozyme 2, mitochondrial
Class: Kinase
EC number: EC 2.7.11.2
Function: Kinase that plays a key role in the regulation of glucose and fatty acid metabolism and homeostasis via phosphorylation of the pyruvate dehydrogenase subunits PDHA1 and PDHA2. This inhibits pyruvate dehydrogenase activity, and thereby regulates metabolite flux through the tricarboxylic acid cycle, down-regulates aerobic respiration and inhibits the formation of acetyl-coenzyme A from pyruvate. Inhibition of pyruvate dehydrogenase decreases glucose utilization and increases fat metabolism. Mediates cellular responses to insulin. Plays an important role in maintaining normal blood glucose levels and in metabolic adaptation to nutrient availability. Via its regulation of pyruvate dehydrogenase activity, plays an important role in maintaining normal blood pH and in preventing the accumulation of ketone bodies under starvation. Plays a role in the regulation of cell proliferation and in resistance to apoptosis under oxidative stress. Plays a role in p53/TP53-mediated apoptosis.

Drugs by highest clinical status
Terminated: AZD-7545 (inhibitor)
